Organism: Homo sapiens
Source: Enrichr library lncHUB lncRNA Co-Expression
Set type: genes whose expression correlates most with the named gene across public RNA-seq samples
Resource: https://amp.pharm.mssm.edu/lnchub/

Genes (100):
ACTL6B, AMER3, AP3B2, APC2, ASIC1, ASIC4, ATCAY, BEND2, BTBD17, C1QL1, C2CD4C, C6orf58, CACNA1A, CACNG2, CADPS, CARMIL3, CDH12, CDH22, CELF5, CIROZ, CRMP1, CTXN2, CXXC4, DISP3, DNASE2B,
ELFN2, FAM222A, FBLL1, FEV, FGFBP3, GABRB3, GABRG3, GAST, GBX1, GDAP1L1, GLP1R, GPR142, GPR173, GRIK2, HAP1, HIP1R, HMX3, KCNMB2, KIAA0408, LHFPL4, LHX5, LINGO1, LRRC74A, MAGED4, MAGED4B,
MAPK8IP2, MAST1, MEGF11, MEIS2, MPPED1, MRGPRE, MTCL3, MYT1, NFATC1, NKX2-2, NKX6-3, OLFM1, OR2C1, OR4C11, PAX6, PCBP4, PDZD4, PRPH, PTPRN2, RADIL, RASA3, RGR, RGS11, RIMS2, RND2,
RPRML, RTP5, SCG3, SCTR, SEZ6, SHD, SHISA7, SHISAL2B, SKAP1, SMIM18, SMOC2, SNTG1, SOX8, SSTR2, ST8SIA3, SVOP, TAFA5, TMEM191C, TNK2, TRIM46, TRPM5, TSPAN11, UNC79, UNC80, ZDHHC22

Set: LHX5-AS1
